# functional diarrhea

Organism: Rattus norvegicus
Source: Rat Genome Database disease ontology annotations
Evidence codes: IEP expression pattern

Genes annotated directly (1):
- Fos (Fos proto-oncogene, AP-1 transcription factor subunit): treatment, IEP PMID:31368281

Identifier: DOID:11371
Synonyms: functional diarrhoea
Parent terms: is a diarrhea; is a colonic disease
